Organism: Homo sapiens
Source: Harmonizome dataset BioGPS Human Cell Type and Tissue Gene Expression Profiles
Set type: cell type or tissue
Association: gene-cell type or tissue associations by differential expression of gene across cell types and tissues
Measurement: gene expression by microarray

High expression (509):
OPRPN, CLDN8, SH3BGRL2, BPIFA2, LPO, HTN1, ELF5, SMR3A, DNASE2B, SMR3B, TFCP2L1, MUC19, PPARGC1A, PLCB4, HTN3, SLC31A2, CSN3, CA6, STATH, CST4, CST5, OR8S1, ASZ1, CRISP3, PRRG3,
MUC7, CST1, CST2, ZCCHC2, MYO5C, SMCO4, FOXC1, ATP8B3, CMAHP, DDX31, FGF7, DIAPH2-AS1, VWA8, CRYGS, PIP, SH3BP4, ZNF182, OTUB2, TCIM, RRAGD, TMED3, VPS54, GSX2, ADAMTS7, PDGFC,
NUCB2, SYTL5, ARHGAP12, OR1J2, ASH1L, TSPAN6, BSPRY, ZBTB2, SAV1, PRB3, OR1J1, PRB1, TAB3, DUSP18, GOLGB1, SPATS2L, LENEP, NEGR1, AP1AR, TMEM62, TBX15, SLC6A14, C1QTNF3, DEFB1, CYP26A1,
MMP7, WFDC2, PRR4, SLC13A5, RARRES1, CXCL9, SND1-IT1, ATP6V0A4, ODAM, KRT82, DPP4, PRB4, TCN1, PLAC4, SLC12A2, FGF4, C6orf58, NOX4, CHMP4C, KLK1, PHLDA1, PKP2, CLDN10, LPAR6, TIPE1,
FZD6, KLK7, OR2AT4, SLC35F2, ARHGEF28, PAM, TPD52L1, TMED10, AUTS2, CHPT1, NIPAL4, CANX, SLC39A8, SLC49A4, SLC22A12, SLC26A9, TMEM168, MAGEE2, NYX, ERICH3, TMEM59, ZNF460, PRPSAP1, OR51S1, CDX2,
IL21, STARD7, FOLH1, PRPF39, SIAE, KRT23, LINC03124, XBP1, PHKB, SH3YL1, SLPI, DHRS2, TP53INP1, SCNN1A, WWC1, IVNS1ABP, TRIM4, IRF6, FUT2, EDN3, LTF, CXCL13, PALMD, NMD3, APIP,
GSTCD, DEPTOR, SIGLEC5, IL22RA1, ASXL2, FREM2, AGFG2, ALG10, AZGP1, MAML3, FAM3D, PROP1, SEC63, SAGE1, KIAA0509, CALCRL, CLINT1, SUPT3H, GTF2A1, PRKG2, CXCL10, ABCA9, ITPR2, SPAG11A, ALG5,
RGS1, PON3, LEFTY1, HOXC9, ITGA2, MESP1, RBSN, GMDS, NIPSNAP2, GALP, HGSNAT, PROM1, LHCGR, OR10G4, SETD6, ZNF569, YTHDC1, OR1N1, SETD7, TAB1, CYP2A7, IGKV1D-8, SLX4IP, PACSIN3, FXYD2,
CCL19, HSD11B2, ELL2, LURAP1L, SLC12A8, LCN2, ALOXE3, CCL21, PERP, OR5I1, CADPS2, NUTM1, CYP4X1, CCDC50, ATG14, MTIF3, ALDH18A1, VPS13C, ZNF445, MANSC1, TTTY15, SVEP1, ACTRT1, KLHL17, NEBL,
MLPH, PRDM14, DHRS7, ANKRD33, IRX3, MTHFR, ATP11C, HOXB9, JCHAIN, ANO1, RPS27L, RSRP1, PDZK1IP1, TMOD4, PNMA3, ST20, SLC9A1, ZNF542P, CREB3L2, GIPR, NGF, DCAKD, LIMA1, SCPEP1, AFTPH,
LGALS13, GNE, IGBP1, UBA6, XKRX, HROB, FAM20C, CEACAM1, ZNF93, TMEM74, UGT2B17, ARHGAP17, KIAA0485, CCDC30, MYNN, SCGB2A1, KLK11, OR5L2, SCGB2A2, HOMER2, LRRC37BP1, CD70, TSPAN32, DMAC1, ST8SIA4,
TAAR5, BICDL1, CFHR2, SLC17A3, SEC11C, KIF16B, CREB3L3, TLCD3A, CGNL1, NFIB, PLAAT4, ERMP1, PPP4R1L, KIT, TMEM258, MRPL44, EFNA5, ZDHHC16, ANO7, SLC36A3, ZMAT1, MAP3K19, BTF3, CNTNAP5, SLC4A9,
DMBT1, SLC34A2, ATF4, LOC100131510, TACSTD2, PHYHD1, TMPRSS4, FGF22, MEIS2, ALDH3B2, KRTAP4-12, PPFIBP2, CES1, TRMO, PDCD4, GPATCH1, DMD, MEFV, SH3BP1, LUZP1, ERI1, GAL3ST4, RPL26, CTPS1, ADAT2,
ZNF609, CIPC, ZFC3H1, SEC61B, ANXA3, SPTSSA, CACNA1E, ATP23, PLB1, RPL39, GPNMB, GCNT3, CYP2U1, TFAP2C, SOWAHC, ADGRG6, CHI3L2, ADGRL2, S100A2, AKAP4, EYA2, AAR2, MYCNOS, CXCL14, GZMK,
DSG2, SPCS3, VTCN1, EHF, FNBP1L, FRMD3, RPL36AL, BLM, TP53INP2, GOLPH3, MYO19, SELP, PDE3B, GRHL3, GOLGA8B, ARHGAP29, LAMP3, HERPUD1, OAT, OR2T2, ONECUT2, SSC4D, CD55, CD59, KLK5,
RREB1, CDNF, IGLV4-3, PPP1CB, ZNF649, CFB, IMPACT, GPR101, ESM1, TRMT44, KLHL27, OR6B3, OGFRL1, MON2, SEMA6C, LYSMD1, PCF11, JTB, TENT5A, SDHD, PPP1R13L, SERP1, USP50, MUC12, KLHDC2,
EPB41L4B, OR10W1, EPHA2, PRLH, NDUFB5, GALNT3, COL21A1, HECTD1, PHF6, EVA1C, FAM111B, TSHB, HELT, SLC35D4, VHL, YES1, MTA2, DDIT4L, KCNN4, SLC2A13, POLR1G, MTARC2, CCZ1, SS18, PER2,
GPRC5C, ARHGAP5, VPS37A, CPSF2, ITPRID2, MYBPC3, AQP5, OLFM4, CRISP2, MMP9, TMEM45A, TMEM212, APOL6, ZFHX2, TACR2, USP34, COL28A1, GDA, ARID5B, SPN, LHFPL2, CLNK, ANKRD17, RCE1, SLC25A5,
EIF2AK3, SEMA4G, ZFP2, ADAMTS16, SOX7, DHDDS, NT5C2, POF1B, FRMD4B, TENT2, MTMR8, PRKCH, LINC02871, HLA-DQA1, ACAT1, SEC62, TBC1D23, TBL1XR1, ADAMTS9, SPINT2, TCEA1, LAMP2, ANKFN1, CD46, GOLGA8A,
OMA1, HAO2, CCNP, LONRF1, GOLGA2P5, TNRC6A, CCER1, PLSCR1, POU5F1B, RBP3, KPTN, SFRP1, TBC1D4, SLC38A2, PRR29, IGLV3-19, MAOA, COL12A1, SOAT1, DQX1, SEC23B, KCNC2, KRTAP3-3, KRT20, MIB1,
KRT17, CAAP1, CHST4, MYBPC1, LINC00479, FMO4, ELAC1, FLJ11710, SCNN1B

Low expression (429):
PRKCSH, GNB2, ARFGAP2, CINP, PMM1, ATG4B, CRYAA, AP2S1, CLEC11A, TRAF1, CETP, GPATCH8, MTA1, FPR3, GLG1, GTF3C1, MARCHF2, ABHD14A, ABHD17A, SENP2, REXO4, BSG, GUK1, SCAND1, ACTMAP,
EIF4G1, BRD2, ENDOG, OAZ2, ATP13A1, GAA, SRRM2, XYLT2, USP14, ACTB, SLC6A5, HYAL3, ITPK1, KEAP1, UPK1A, MED25, MGC2889, PI4K2A, ZNF692, INPP5K, STX4, BCS1L, PFDN6, DRD4, SPOP,
ZNF136, CALM3, UBXN6, CDC37, IRF5, DCTN1, BTNL2, CCDC85B, SGTA, PSMD1, FUT1, MZF1, PGAP2, SDS, TESK1, ZNF536, MLF2, PSMD4, AKAP3, SMG6, GADD45G, GHRHR, BLTP2, CLDN11, MED16,
PPOX, MRPS12, GAPDH, HINFP, LIPC, P3H1, PCDHGA1, PDAP1, SOX12, BSN, PGC, MGMT, HSF2BP, PRICKLE3, SLC8B1, OVGP1, LONP1, SULT1A2, TMEM115, ARF5, GPKOW, RAB14, TRIM32, NTSR1, DMPK,
LSM7, GTF2F1, MYBPC2, KCTD5, CPEB1, NECAB2, NAT10, RAE1, PRMT1, TEX13B, RITA1, UBE2S, QPCTL, HPCAL1, XRCC6, MYG1, TELO2, INTS9, LAMP5, FGFBP1, COPE, MEPCE, EXOC7, TSSC4, CYP11B1,
FAM32A, DDX11, VCP, BTN1A1, DYNC2I1, MOCS3, CISD1, TUBA1A, CLPTM1, AP2M1, CD320, MEPE, AARSD1, HDAC5, PIGH, SERINC3, CAPZB, SHC3, DDX24, STUB1, CAMKK2, ATP6V0A1, AGRP, DNAJC16, FKBP2,
PSMD3, SMA4, DEAF1, DYNC1LI1, GPATCH3, ABCF2, PCIF1, ING3, BAG6, CLC, HAAO, LAS1L, WDR13, RAD1, PSMC3, OR1D2, VAV2, AVEN, STRA6, ZBTB35, SMARCA4, ZNF408, PFKL, ATMIN, AHSA1,
ZDHHC3, KIF21B, HRK, PPP1R10, DDX52, SKIC2, UGCG, UBE2G2, ARL6IP4, TACO1, HIC2, LANCL2, ZMAT5, TADA3, CIAO2B, NR1H3, FTL, PLOD3, RAB1B, IP6K1, HEXA, TCP11L1, HGS, LRRC42, ADCYAP1,
CTNNBIP1, HMOX1, DRAP1, INSRR, PEX10, RRP1B, ABL1, BPHL, KIR2DS2, CSDC2, TBCB, REG3A, HAP1, ATG2A, TULP2, ACOT8, MED9, GABRD, OTUB1, BAIAP2L2, KHK, GON4L, SCN8A, CCN5, TUBB2A,
CPB1, PAX1, IFNAR1, RPS6KB2, BANF1, IDH3B, MARCHF6, TJAP1, ZNF263, AKAP8L, HNF1A, MPDZ, RPP14, TEKT2, PPP2R5E, ILRUN, SSB, TKT, EIF5A, MAP3K6, SNX17, ZNF550, TMEM186, FGF6, SAP30L,
PEX26, PEX16, REEP4, PSG6, H1-10, LDLR, TMEM222, PIN1, ELOC, BPI, E2F1, TMEM208, EMC9, GLI1, TCF25, PACS2, CUEDC2, NR6A1, POLR2E, ESS2, TRIM17, EIF6, OLFML2B, RABIF, GGA3,
CTSW, NFIC, RLBP1, PIGL, PCDHGA3, SERPINB7, BRINP2, DYRK1B, GNRH2, CSF2, ARPC4, CAPN15, FBXL6, PRPS1, CDC25B, BRF1, ELP5, ITIH3, SPG7, PSG9, MAP2K2, BPTF, SBF1, TEX15, TMEM97,
MAP4K2, GPR4, MBD3, SCRIB, TMPO, ATF2, ATP2A1, RNF24, FANCC, ERGIC2, TUBGCP2, RASSF1, RUVBL2, DVL2, GNMT, FLAD1, CRHR2, PHF20, TSGA10, NR5A1, SLC2A8, MED15, ATP6V0A2, GET3, OR7E156P,
CCN3, NPM3, DNAJC11, NAA80, AP2B1, SGF29, SEC24C, ATP6V0D1, TAOK2, NDP, CFAP45, ALLC, ECE1, HAND2-AS1, PYGM, SLC41A3, EDC3, BPIFA1, OR3A1, PTOV1, PRMT3, CD2BP2, NELL1, H2AC4, KIAA0753,
PTH1R, IFT46, GJA9, NPHS2, LUZP4, PRODH2, CAMK4, RASL11B, PTH2R, SLC67A2, ARF1, NOS3, SLC47A1, RAD23A, FAM131A, CHRM3, BCO1, P3H3, BDKRB2, WNT4, DRICH1, AP3B2, KCNA4, HOXD11, SP4,
GLUD2, MT3, PRRC1, ALDH3A1, CST8, IL12RB1, ZXDB, FRS3, CD101, PSMD13, TBCD, SCML1, PLAC1, CHST5, MEP1B, MASP2, TBPL1, JUNB, SIVA1, TTI2, TROAP, OPLAH, UBE2L3, CPNE7, DNMT3B,
UQCC1, PATZ1, GPC1, CRYGC, BARX1, KCNC3, TOP3B, DKK1, TAAR3P, ADGRE1, MMP11, DCAF16, G6PC2, DDA1, PDHA2, PSMD7, GGCX, LINC01565, WRAP53, CDADC1, ABHD8, FRMPD1, SPRR3, REEP1, DBF4B,
ADAM30, ZBED1, CDC34, HMGB3P1

Set: Salivarygland
The glands of the oral cavity whose combined secretion constitutes the saliva. (BRENDA Tissue and Enzyme Source Ontology, BTO_0001203)
